Gene list: GOCC_DOPAMINERGIC_SYNAPSE
Species: Homo sapiens
Database: MSigDB 2026.2.Hs, GO cellular component
Description: dopaminergic synapse
Exact source: GO:0098691

Members (17):
- ADRA2A (adrenoceptor alpha 2A)
- ATG7 (autophagy related 7)
- CHRNA4 (cholinergic receptor nicotinic alpha 4 subunit)
- CHRNA5 (cholinergic receptor nicotinic alpha 5 subunit)
- CHRNA6 (cholinergic receptor nicotinic alpha 6 subunit)
- CHRNB3 (cholinergic receptor nicotinic beta 3 subunit)
- DRD2 (dopamine receptor D2)
- FLOT1 (flotillin 1)
- NLGN2 (neuroligin 2)
- PRKN (parkin RBR E3 ubiquitin protein ligase)
- RAB3B (RAB3B, member RAS oncogene family)
- SEPTIN4 (septin 4)
- SLC18A2 (solute carrier family 18 member A2)
- SLC6A3 (solute carrier family 6 member 3)
- SV2C (synaptic vesicle glycoprotein 2C)
- SYT11 (synaptotagmin 11)
- VPS35 (VPS35 retromer complex component)
